complex cortical dysplasia with other brain malformations 15
Xenopus laevis, Alliance of Genome Resources disease annotations

A cortical dysplasia with other brain malformation that is characterized by progressive microcephaly associated with abnormal facial features, hypotonia, and variable global developmental delay with impaired intellectual development and that has material basis in homozygous or compound heterozygous mutation in the TUBGCP2 gene on chromosome 10q26.

Identifier: DOID:0081266
Synonyms: CDCBM15; pachygyria, microcephaly, developmental delay, and dysmorphic facies, with or without seizures; PAMDDFS; TUBGCP2-related condition
Parent terms: is a lissencephaly; is a autosomal recessive disease; is a complex cortical dysplasia with other brain malformations; is a microcephaly; is a epilepsy; is a Facies; is a Developmental Disabilities
Evidence codes: IEA electronic annotation

Associated genes (1):
- tubgcp2.L (tubulin gamma complex component 2 L homeolog): implicated via orthology, IEA based on TUBGCP2 (Hsa)
